GO term: single-stranded DNA helicase activity
Species: Candidozyma auris
Database: Gene Ontology annotations
Description: Catalysis of the reaction: ATP + H2O = ADP + phosphate, in the presence of single-stranded DNA; drives the unwinding of a DNA helix.
Identifier: GO:0017116
Synonyms: single-stranded DNA-dependent ATP-dependent DNA helicase activity; single-stranded DNA-dependent ATPase activity; ssDNA-dependent ATP-dependent DNA helicase activity; ssDNA-dependent ATPase activity
Parent terms: is a DNA helicase activity
Child terms with annotated genes: single-stranded 3'-5' DNA helicase activity (3)
Aspect: molecular function
Evidence codes: IEA electronic annotation

Genes annotated directly (2):
- B9J08_002675: enables, IEA
- B9J08_001675: enables, IEA

Further genes annotated to more specific terms (3):
B9J08_001105, B9J08_002424, B9J08_003467
